Relations of Homo sapiens ZBTB42 in curated interaction databases, through Pathway Commons

ZBTB42 interacts with AIRIM (IntAct/BioGRID) [PMID 32296183]; ANKS1A (BioGRID) [PMID 32296183]; ASB6 (IntAct/BioGRID) [PMID 32296183]; ATG9A (IntAct/BioGRID) [PMID 32296183]; BLK (IntAct/BioGRID) [PMID 32296183]; CABP5 (IntAct/BioGRID) [PMID 32296183]; CATSPER1 (IntAct/BioGRID) [PMID 32296183]; CCDC102B (IntAct/BioGRID) [PMID 32296183]; CDR2L (IntAct/BioGRID) [PMID 32296183]; CIDEC (IntAct/BioGRID) [PMID 32296183]; CINP (IntAct/BioGRID) [PMID 32296183]; CLIC3 (IntAct/BioGRID) [PMID 32296183]; CRY2 (IntAct/BioGRID) [PMID 32296183]; CTBP1 (BioGRID) [PMID 33961781]; CTBP2 (IntAct/BioGRID) [PMID 28514442, 32296183, 33961781]; FBXL17 (IntAct/BioGRID) [PMID 28514442, 33961781]; FMR1 (IntAct/BioGRID) [PMID 32296183]; GEM (IntAct/BioGRID) [PMID 32296183]; GGPS1 (IntAct/BioGRID) [PMID 28514442, 33961781]; GOLGA2 (IntAct/BioGRID) [PMID 32296183]; GUCD1 (IntAct/BioGRID) [PMID 32296183]; GUSB (BioGRID) [PMID 33961781]; HSD3B7 (IntAct/BioGRID) [PMID 32296183]; HSF2BP (IntAct/BioGRID) [PMID 32296183]; KANK2 (IntAct/BioGRID) [PMID 32296183].
ZBTB42 interacts with KCTD9 (IntAct/BioGRID) [PMID 32296183]; KRT40 (IntAct/BioGRID) [PMID 32296183]; MAGOHB (IntAct/BioGRID) [PMID 32296183]; MAPK1 (IntAct/BioGRID) [PMID 32296183]; MAPK3 (BioGRID) [PMID 33961781]; MDFI (IntAct/BioGRID) [PMID 32296183]; MID1 (IntAct/BioGRID) [PMID 28514442, 33961781]; MID2 (IntAct/BioGRID) [PMID 32296183]; MKRN3 (IntAct/BioGRID) [PMID 32296183]; MYLIP (IntAct/BioGRID) [PMID 32296183]; NACC1 (BioGRID) [PMID 33961781]; NCK2 (IntAct/BioGRID) [PMID 32296183]; NDOR1 (IntAct/BioGRID) [PMID 32296183]; NOC4L (IntAct/BioGRID) [PMID 32296183]; OAZ3 (IntAct/BioGRID) [PMID 32296183]; OSGIN1 (IntAct/BioGRID) [PMID 32296183]; OSTF1 (BioGRID) [PMID 32296183]; OTX1 (IntAct/BioGRID) [PMID 32296183]; PIN1 (IntAct/BioGRID) [PMID 32296183]; PLA2G6 (IntAct/BioGRID) [PMID 32296183]; POLR1C (IntAct/BioGRID) [PMID 32296183]; PRMT9 (IntAct/BioGRID) [PMID 28514442, 33961781]; RAD51D (IntAct/BioGRID) [PMID 32296183]; RNF187 (IntAct/BioGRID) [PMID 28514442, 33961781]; SNX18 (IntAct/BioGRID) [PMID 32296183].
ZBTB42 interacts with SPG21 (IntAct/BioGRID) [PMID 32296183]; TOP3B (BioGRID) [PMID 35748872]; TRAPPC2L (IntAct/BioGRID) [PMID 32296183]; TRIM68 (IntAct/BioGRID) [PMID 32296183]; TTC23 (IntAct/BioGRID) [PMID 32296183]; UBASH3A (IntAct/BioGRID) [PMID 32296183]; USHBP1 (IntAct/BioGRID) [PMID 32296183]; VIRMA (BioGRID) [PMID 29507755]; VRK1 (IntAct/BioGRID) [PMID 28514442, 33961781]; ZBTB16 (IntAct/BioGRID) [PMID 32296183]; ZBTB18 (IntAct/BioGRID) [PMID 28514442, 33961781]; ZBTB7B (IntAct/BioGRID) [PMID 32296183]; ZNF330 (IntAct/BioGRID) [PMID 32296183]; ZNF516 (IntAct/BioGRID) [PMID 28514442, 33961781]; ZPR1 (IntAct/BioGRID) [PMID 28514442, 33961781].